# 1-acylglycerol-3-phosphate O-acyltransferase activity

Organism: Bos taurus
Source: Gene Ontology annotations
Aspect: molecular function
Evidence codes: IBA biological aspect of ancestor; IEA electronic annotation; ISS sequence or structural similarity

Catalysis of the reaction: acyl-CoA + 1-acyl-sn-glycerol-3-phosphate = CoA + 1,2-diacyl-sn-glycerol-3-phosphate.

Genes annotated directly (3):
- AGPAT1 (1-acylglycerol-3-phosphate O-acyltransferase 1): enables, IEA; ISS; IBA
- AGPAT3 (1-acylglycerol-3-phosphate O-acyltransferase 3): enables, IBA; IEA
- AGPAT4 (1-acylglycerol-3-phosphate O-acyltransferase 4): enables, IEA; ISS; IBA

Genes annotated directly: enables, IEA (7):
PNPLA3 LOC100297709 LPCAT2 AGPAT2 ABHD5 GPAT3 LCLAT1

Identifier: GO:0003841
Synonyms: 1-acyl-sn-glycerol-3-phosphate acyltransferase activity; lysophosphatidate acyltransferase activity
Parent terms: is a acylglycerol O-acyltransferase activity; is a lysophosphatidic acid acyltransferase activity
